Organism: Homo sapiens
Source: Harmonizome dataset DisGeNET Gene-Disease Associations
Set type: disease
Association: gene-disease associations curated from genetic association studies
Measurement: genetic association by data aggregation from genome-wide association and other genetic association studies

Genes (97):
- SLC25A13 (solute carrier family 25 member 13)
- LOC102724560 (cystathionine beta-synthase like)
- CBS (cystathionine beta-synthase)
- NAT2 (N-acetyltransferase 2)
- RFC1 (replication factor C subunit 1)
- WNT10A (Wnt family member 10A)
- NTN1 (netrin 1)
- AP2A1 (adaptor related protein complex 2 subunit alpha 1)
- HAND2 (heart and neural crest derivatives expressed 2)
- MYH14 (myosin heavy chain 14)
- CLPTM1 (CLPTM1 regulator of GABA type A receptor forward trafficking)
- EGF (epidermal growth factor)
- WNT3 (Wnt family member 3)
- SUMO1 (small ubiquitin like modifier 1)
- HLA-B (major histocompatibility complex, class I, B)
- PAX7 (paired box 7)
- MTHFD1 (methylenetetrahydrofolate dehydrogenase, cyclohydrolase and formyltetrahydrofolate synthetase 1)
- AXIN2 (axin 2)
- ARHGAP29 (Rho GTPase activating protein 29)
- GREM1 (gremlin 1, DAN family BMP antagonist)
- TGFA (transforming growth factor alpha)
- NECTIN2 (nectin cell adhesion molecule 2)
- TGFB3 (transforming growth factor beta 3)
- SHMT1 (serine hydroxymethyltransferase 1)
- NECTIN1 (nectin cell adhesion molecule 1)
- SLC39A1 (solute carrier family 39 member 1)
- TFAP2A (transcription factor AP-2 alpha)
- JARID2 (jumonji and AT-rich interaction domain containing 2)
- CUBN (cubilin)
- TGFBR1 (transforming growth factor beta receptor 1)
- SLC30A1 (solute carrier family 30 member 1)
- MSX1 (msh homeobox 1)
- EPHA3 (EPH receptor A3)
- NAT1 (N-acetyltransferase 1)
- NHLH1 (nescient helix-loop-helix 1)
- DLX4 (distal-less homeobox 4)
- PVR (PVR cell adhesion molecule)
- DLG1 (discs large MAGUK scaffold protein 1)
- EGFR (epidermal growth factor receptor)
- RARA (retinoic acid receptor alpha)
- ASL (argininosuccinate lyase)
- GSTT1 (glutathione S-transferase theta 1)
- DHFR (dihydrofolate reductase)
- FGF9 (fibroblast growth factor 9)
- GRHL3 (grainyhead like transcription factor 3)
- BRIP1 (BRCA1 interacting DNA helicase 1)
- MICA (MHC class I polypeptide-related sequence A)
- CD44 (CD44 molecule (IN blood group))
- BMP4 (bone morphogenetic protein 4)
- CRISPLD2 (cysteine rich secretory protein LCCL domain containing 2)
- PTCH1 (patched 1)
- FOXE1 (forkhead box E1)
- SPRY2 (sprouty RTK signaling antagonist 2)
- VAX1 (ventral anterior homeobox 1)
- CDH1 (cadherin 1)
- GSTP1 (glutathione S-transferase pi 1)
- WNT3A (Wnt family member 3A)
- BHMT2 (betaine--homocysteine S-methyltransferase 2)
- GLI2 (GLI family zinc finger 2)
- TCN2 (transcobalamin 2)
- ABCB1 (ATP binding cassette subfamily B member 1)
- JAG2 (jagged canonical Notch ligand 2)
- TIMP2 (TIMP metallopeptidase inhibitor 2)
- SLC30A4 (solute carrier family 30 member 4)
- MYH9 (myosin heavy chain 9)
- WNT9B (Wnt family member 9B)
- SLC30A5 (solute carrier family 30 member 5)
- CTNND1 (catenin delta 1)
- HLA-DPB1 (major histocompatibility complex, class II, DP beta 1)
- ROR2 (ROR family WNT receptor 2)
- GABRB3 (gamma-aminobutyric acid type A receptor subunit beta3)
- CDKAL1 (CDKAL1 threonylcarbamoyladenosine tRNA methylthiotransferase)
- GNMT (glycine N-methyltransferase)
- FGF1 (fibroblast growth factor 1)
- PAX9 (paired box 9)
- EVC (EvC ciliary complex subunit 1)
- SNAI1 (snail family transcriptional repressor 1)
- PDGFC (platelet derived growth factor C)
- GSTM1 (glutathione S-transferase mu 1)
- IRF6 (interferon regulatory factor 6)
- SLC39A3 (solute carrier family 39 member 3)
- HLA-DRB1 (major histocompatibility complex, class II, DR beta 1)
- FOXF2 (forkhead box F2)
- NUCLEOLIN (nucleolin multifunctional protein)
- DNTT (DNA nucleotidylexotransferase)
- MTHFR (methylenetetrahydrofolate reductase)
- LEF1 (lymphoid enhancer binding factor 1)
- GLRB (glycine receptor beta)
- DVL2 (dishevelled segment polarity protein 2)
- STK32B (serine/threonine kinase 32B)
- BCL3 (BCL3 transcription coactivator)
- IFT88 (intraflagellar transport 88)
- BHMT (betaine--homocysteine S-methyltransferase)
- TPM1 (tropomyosin 1)
- TP63 (tumor protein p63)
- GSTM2 (glutathione S-transferase mu 2)
- TGFB1 (transforming growth factor beta 1)

Set: Cleft Lip With Or Without Cleft Palate
disease cluster belonging to disease group developmental (Genetic Association Database)
Link: https://www.disgenet.org/browser/0/1/0/C0810364
